o glycan biosynthesis
Homo sapiens, Harmonizome dataset KEGG Pathways

Set type: pathway
Association: protein-pathway associations from curated pathways
Measurement: association by literature curation

Genes (27):
B3GNT6, B4GALT5, C1GALT1, C1GALT1C1, GALNT1, GALNT10, GALNT11, GALNT12, GALNT13, GALNT14, GALNT17, GALNT2, GALNT3, GALNT4, GALNT5, GALNT6, GALNT7, GALNT8, GALNT9, GALNTL5, GCNT1, GCNT3, GCNT4, OGT, ST3GAL1,
ST3GAL2, ST6GALNAC1
